Organism: Homo sapiens
Source: Rat Genome Database disease ontology annotations
Evidence codes: EXP inferred from experiment; IAGP association of genotype and phenotype

Genes annotated directly (1):
- CASR (calcium sensing receptor): EXP from CTD; IAGP from ClinVar; IAGP from ClinVar PMID:12241879; 1 more

Disease: Autosomal Dominant Hypocalcemia, with Bartter Syndrome
Identifier: DOID:9007257
Synonyms: autosomal dominant hypocalcemia 1, with Bartter syndrome
Parent terms: is a autosomal dominant hypocalcemia 1; is a Bartter disease
